Organism: Homo sapiens
Source: Enrichr library BioPlex 2017
Set type: proteins that physically interact with the named protein or belong to its complex
Resource: http://bioplex.hms.harvard.edu/

Genes (12):
- CLEC2D (C-type lectin domain family 2 member D)
- SDC2 (syndecan 2)
- TMEM171 (transmembrane protein 171)
- IPPK (inositol-pentakisphosphate 2-kinase)
- ADGRG5 (adhesion G protein-coupled receptor G5)
- HLA-C (major histocompatibility complex, class I, C)
- MAS1 (MAS1 proto-oncogene, G protein-coupled receptor)
- TACR1 (tachykinin receptor 1)
- TNFRSF1A (TNF receptor superfamily member 1A)
- LPAR1 (lysophosphatidic acid receptor 1)
- GRPR (gastrin releasing peptide receptor)
- HTR2C (5-hydroxytryptamine receptor 2C)

Set: GPR50
